3-oxo-10R-octadecatrienoate beta-oxidation
Homo sapiens, EHMN, ConsensusPathDB

Genes (11):
ACAA2, ACOX1, DECR1, ECHS1, EHHADH, HADH, HADHA, HADHB, HSD17B10, HSD17B4, SLC33A1
